Organism: Mus musculus
Source: SMPDB, Enrichment Map gene sets
Note: members projected from human orthologs

Genes (1):
- Ace (angiotensin I converting enzyme)

Pathway: Benazepril Metabolism Pathway
Identifier: SMP0000591
